Phenotype: lung inflammation
Species: Mus musculus
Database: Mouse Genome Informatics, Mammalian Phenotype annotations of single-gene genotypes
Description: local accumulation of fluid, plasma proteins, and leukocytes in the lung
Identifier: MP:0001861
Synonyms: pneumonia; pulmonary inflammation
Parent terms: is a respiratory system inflammation
Child terms with annotated genes: interstitial pneumonia (15); alveolitis (6); bronchiectasis (1); bronchiolitis (7)

Genes whose perturbation gives this phenotype (163):
- 9030622O22Rik: 9030622O22Rik<em1Eem>/9030622O22Rik<em1Eem> PMID:30923168
- Abcg1: Abcg1<tm1Dgen>/Abcg1<tm1Dgen> PMID:18322240
- Abl1: Abl1<tm1Mlg>/Abl1<tm1Mlg> PMID:2065352
- Ace2 (angiotensin converting enzyme 2): Ace2<tm1Lex>/Ace2<tm1Lex> PMID:27019629; Ace2<tm1Pngr>/Ace2<tm1Pngr> PMID:16001071; Ace2<tm1Pngr>/Y PMID:16001071; 3 more
- Ackr3: Ackr3<tm1Jgo>/Ackr3<+> PMID:18442043; Ackr3<tm1Jgo>/Ackr3<tm1Jgo> PMID:18442043
- Ahr: Ahr<tm1Bra>/Ahr<tm1Bra> PMID:15123765
- Aire: Aire<tm1.1Doi>/Aire<tm1.1Doi> PMID:16172259; Aire<tm1.1Doi>/Aire<tm1.1Doi> PMID:18414681; Aire<tm1Mand>/Aire<tm1.1Doi> PMID:18414681
- Akna: Akna<tm1Mak>/Akna<tm1Mak> PMID:21606955
- Akr1c21: Akr1c21<em1Wany>/Akr1c21<em1Wany> PMID:34590152
- Alox8: Alox8<tm1a(KOMP)Wtsi>/Alox8<tm1a(KOMP)Wtsi> PMID:31013822
- Ampd3: Ampd3<tm1Tm>/Ampd3<tm1Tm> PMID:23542464
- Apoe: Apoe<tm1Unc>/Apoe<tm1Unc> PMID:12746502
- Arih2: Arih2<tm1Mak>/Arih2<tm1Mak> PMID:23179078
- Asah1 (N-acylsphingosine amidohydrolase 1): Asah1<tm1.2Geno>/Asah1<tm1.2Geno> PMID:29908121
- Atf3 (activating transcription factor 3): Atf3<tm1Dron>/Atf3<tm1Dron> PMID:18794337
- Bcl6: Bcl6<tm1Htno>/Bcl6<tm1Htno> PMID:10533607; Bcl6<tm1Rdf>/Bcl6<tm1Rdf> PMID:9171827; Bcl6<tm2Rdf>/Bcl6<tm2Rdf> PMID:9171827
- Bin3: Bin3<tm1Gcp>/Bin3<tm1Gcp> PMID:18339847
- Bloc1s6: Bloc1s6<pa>/Bloc1s6<pa> PMID:8441253
- Bmi1 (Bmi1 proto-oncogene, polycomb ring finger): Bmi1<tm1Brn>/Bmi1<tm1Brn> PMID:7926765
- Bpifa1: Bpifa1<m1Ingm>/Bpifa1<m1Ingm> PMID:23499554
- Card11: Card11<tm1Xav>/Card11<tm1Xav> PMID:16751370
- Cav1: Cav1<tm1Mls>/Cav1<tm1Mls> PMID:14690422
- Ccr1: Ccr1<tm1Cge>/Ccr1<tm1Cge> PMID:9329966
- Cd163: Cd163<tm1(KOMP)Vlcg>/Cd163<tm1(KOMP)Vlcg> PMID:26376364
- Cd1d1: Cd1d1<tm1.2Aben>/Cd1d1<tm1.2Aben> PMID:21921158
- Cd44: Cd44<tm1Mak>/Cd44<tm1Mak> PMID:11935029
- Cd59a: Cd59a<tm1Bpm>/Cd59a<tm1Bpm> PMID:17429844
- Cd72: Cd72<tm1Tsub>/Cd72<tm1Tsub> PMID:23616572
- Cebpe: Cebpe<tm1Kgx>/Cebpe<tm1Kgx> PMID:9371821
- Cftr: Cftr<tm1Unc>/Cftr<tm1Unc> PMID:10570187; Cftr<tm1Kth>/Cftr<tm1Kth> PMID:15246977; Cftr<tm2Mrc>/Cftr<tm2Mrc> PMID:15246977; 3 more
- Cish: Cish<tm1.2Cdon>/Cish<tm1.2Cdon> PMID:23727894
- Clca1 (chloride channel accessory 1): Clca1<tm1.1Lex>/Clca1<tm1.1Lex> PMID:16645179
- Clec4d: Clec4d<tm1.1Cfg>/Clec4d<tm1.1Cfg> PMID:23709686; Clec4d<tm1.1Shoy>/Clec4d<tm1.1Shoy> PMID:23602766
- Clec7a: Clec7a<tm1Gdb>/Clec7a<tm1Gdb> PMID:22038916
- Cmklr1: Cmklr1<tm1Dgen>/Cmklr1<tm1Dgen> PMID:19841182
- Col1a1: Col1a1<Aga2>/Col1a1<+> PMID:22589248
- Copa: Copa<tm1.1Shum>/Copa<+> PMID:32198142
- Cox4i2: Cox4i2<tm1Hutt>/Cox4i2<tm1Hutt> PMID:22730437; Cox4i2<tm1Hutt>/Cox4i2<+> PMID:22730437
- Coxfa4l3: AA467197<em1Nyam>/AA467197<em1Nyam> PMID:38296961
- Crlf2: Crlf2<tm1Wjl>/Crlf2<tm1Wjl> PMID:16172260
- Crocc: Crocc<tm1Tili>/Crocc<tm1Tili> PMID:15870283
- Csf2: Csf2<tm1Ard>/Csf2<tm1Ard> PMID:8202532
- Csf2ra: Csf2ra<em1Szut>/Csf2ra<em1Szut> PMID:35043685
- Csf2rb: Csf2rb<tm1Mur>/Csf2rb<tm1Mur> PMID:8839836; Csf2rb<tm1Mur>/Csf2rb<tm1Mur> PMID:7697542; Csf2rb<tm1Cgb>/Csf2rb<tm1Cgb> PMID:7568173
- Ctla4: Ctla4<tm1Shr>/Ctla4<tm1Shr> PMID:7584144
- Cxcr3: Cxcr3<tm1Wwh>/Cxcr3<tm1Wwh> PMID:15254596; Cxcr3<tm1Wwh>/Y PMID:15254596
- Cyba: Cyba<nmf333>/Cyba<nmf333> PMID:18292807
- Dkc1: Dkc1<tm1Ppp>/Y PMID:12522253
- Dpp4: Dpp4<em1Rba>/Dpp4<em1Rba> PMID:27892925; Dpp4<em1Rba>/Dpp4<+> PMID:27892925; Dpp4<tm1(DPP4)Vlcg>/? PMID:26124093; 2 more
- Dtx1: Dtx1<tm1.2Mzl>/Dtx1<tm1.2Mzl> PMID:19592273
- Dusp1: Dusp1<tm1Brv>/Dusp1<tm1Brv> PMID:16380513; Dusp1<tm1Brv>/Dusp1<tm1Brv> PMID:20483921
- Dusp22: Dusp22<tm1Tht>/Dusp22<tm1Tht> PMID:24714587
- E2f2: E2f2<tm1Zubi>/E2f2<tm1Zubi> PMID:11754817
- E2f3: E2f3<tm1Lees>/E2f3<tm1Lees> PMID:11909960
- Efs: Efs<tm1Kale>/Efs<tm1Kale> PMID:16314525
- Enpp3: Enpp3<tm1Ktak>/Enpp3<tm1Ktak> PMID:25692702
- Fbn1: Fbn1<tm2Rmz>/Fbn1<tm2Rmz> PMID:12598898; Fbn1<Tsk>/Fbn1<+> PMID:6971670; Fbn1<tm1Lper>/Fbn1<+> PMID:21152435
- Fcgr2b: Fcgr2b<tm1Ttk>/Fcgr2b<tm1Ttk> PMID:10981970
- Fen1: Fen1<tm3.1Bhsh>/Fen1<tm3.1Bhsh> PMID:17589521; Fen1<tm3.1Bhsh>/Fen1<+> PMID:17589521
- Ffar2: Ffar2<tm1Dgen>/Ffar2<tm1Dgen> PMID:19865172
- Foxf1: Foxf1<em1Vvk>/Foxf1<+> PMID:31199666
- Foxo3: Foxo3<Gt(XAO26)Byg>/Foxo3<Gt(XAO26)Byg> PMID:15308101
- Foxp3 (forkhead box P3): Foxp3<tm1.1Ayr>/Foxp3<tm1.1Ayr> PMID:17136045; Foxp3<tm3(HBEGF/GFP)Ayr>/Foxp3<tm3(HBEGF/GFP)Ayr> PMID:17136045; Foxp3<tm1.1Ayr>/Y PMID:17136045; 2 more
- Gba1: Gba1<tm1Rlp>/Gba1<tm1Rlp> PMID:11994410
- Git2: Git2<tm1Hsb>/Git2<tm1Hsb> PMID:16715100
- Gpc3: Gpc3<tm1Fil>/Y PMID:10402475; Gpc3<tm1Fil>/Gpc3<tm1Fil> PMID:10402475
- Gpr132: Gpr132<tm1Witt>/Gpr132<tm1Witt> PMID:11371358
- Gprasp3: Tmem241<em1Blsg>/Tmem241<em1Blsg> PMID:37890669
- Gprc5a: Gprc5a<tm1Rlo>/Gprc5a<tm1Rlo> PMID:18000218
- Hck: Hck<tm1Ern>/Hck<tm1Ern> PMID:12208875
- Hmox1: Hmox1<tm1Poss>/Hmox1<tm1Poss> PMID:9380735
- Hoxa5: Hoxa5<tm1Rob>/Hoxa5<tm1Rob> PMID:17003488
- Ikbke: Ikbke<tm1Tman>/Ikbke<tm1Tman> PMID:17332413
- Ikzf1 (IKAROS family zinc finger 1): Ikzf1<tm1Kge>/Ikzf1<tm1Kge> PMID:7923373
- Il2: Il2<tm1Hor>/Il2<tm1Hor> PMID:7489743
- Il22: Il22<tm1.1Lex>/Il22<tm1.1Lex> PMID:22038916
- Il25: Il25<tm1.1Cdon>/Il25<tm1.1Cdon> PMID:20154671
- Il2ra: Il2ra<tm1Dw>/Il2ra<tm1Dw> PMID:17207605
- Il33: Il33<tm1Snak>/Il33<tm1Snak> PMID:20937871
- Inpp5d: Inpp5d<m1Anu>/Inpp5d<m1Anu>
- Jam3: Jam3<tm1Rha>/Jam3<tm1Rha> PMID:17455169
- Kl: Kl<ecalc1>/Kl<ecalc1> PMID:25860694
- Klrc1: Klrc1<tm1Mmka>/Klrc1<tm1Mmka> PMID:25251060
- Lat: Lat<tm1.1Mal>/Lat<tm1.1Mal> PMID:16887989
- Lep: Lep<ob>/Lep<ob> PMID:16373670
- Lepr (leptin receptor): Lepr<db>/Lepr<db> PMID:16373670
- Lgals3 (lectin, galactose binding, soluble 3): Lgals3<tm1Ftl>/Lgals3<tm1Ftl> PMID:16723706; Lgals3<tm1Poi>/Lgals3<tm1Poi> PMID:18202191
- Lipa: Lipa<tm1Hodu>/Lipa<tm1Hodu> PMID:14644759
- Lpar2: Lpar2<tm1Dgen>/Lpar2<tm1Dgen> PMID:22427635
- Lpo: Lpo<em1Zlu>/Lpo<em1Zlu> PMID:34127712
- Lta: Lta<hlb382>/Lta<hlb382> PMID:18384745
- Ltb4r1: Ltb4r1<tm1Tksh>/Ltb4r1<tm1Tksh> PMID:16177061
- Man2a1: Man2a1<tm1Jxm>/Man2a1<tm1Jxm> PMID:11158608
- Map3k14: Map3k14<aly>/Map3k14<aly> PMID:9620319
- Mark2: Mark2<tm1Hpw>/Mark2<tm1Hpw> PMID:11287624
- Mir155: Mir155<tm1Brd>/Mir155<tm1Brd> PMID:17463290
- Mir223: Mir223<tm1Fcam>/Mir223<tm1Fcam> PMID:18278031
- Mmp10: Mmp10<tm1Jkmg>/Mmp10<tm1Jkmg> PMID:17923522
- Mmp9: Mmp9<tm1Tvu>/Mmp9<tm1Tvu> PMID:14764732
- Mus81: Mus81<tm1Esse>/Mus81<tm1Esse> PMID:25255451
- N4bp1: N4bp1<tm1.2Vmd>/N4bp1<tm1.2Vmd> PMID:32971525
- Ncf2: Ncf2<tm1b(EUCOMM)Wtsi>/Ncf2<tm1b(EUCOMM)Wtsi> PMID:28471497
- Nckap1l: Nckap1l<m1Iri>/Nckap1l<m1Iri> PMID:19015308
- Ndfip1: Ndfip1<Gt(RRD002)Byg>/Ndfip1<Gt(RRD002)Byg> PMID:17137798
- Nedd4l: Nedd4l<tm1Shkr>/Nedd4l<tm1Shkr> PMID:21505443
- Neil2: Neil2<tm1.1Tkhz>/Neil2<tm1.1Tkhz> PMID:26245904
- Nfe2l2: Nfe2l2<tm1Mym>/Nfe2l2<tm1Mym> PMID:15208274
- Nfkb1 (nuclear factor of kappa light polypeptide gene enhancer in B cells 1, p105): Nfkb1<tm1Brv>/Nfkb1<tm1Brv> PMID:9529315
- Nfkb2: Nfkb2<Lym1>/Nfkb2<+> PMID:18025196; Nfkb2<Lym1>/Nfkb2<Lym1> PMID:18025196
- Nlrp1a: Nlrp1a<Neut1>/Nlrp1a<+> PMID:23219391; Nlrp1a<Neut1>/Nlrp1a<Neut1> PMID:23219391
- Pip4k2c (phosphatidylinositol-5-phosphate 4-kinase, type II, gamma): Pip4k2c<tm1b(KOMP)Wtsi>/Pip4k2c<tm1b(KOMP)Wtsi> PMID:27313209
- Prdx3: Prdx3<Gt(Betageo-puro)711Lex>/Prdx3<Gt(Betageo-puro)711Lex> PMID:17316558
- Ptpn6: Ptpn6<m1Btlr>/Ptpn6<m1Btlr> PMID:18806225; Ptpn6<me>/Ptpn6<me> PMID:664185
- Ptprc: Ptprc<tm1Weis>/Ptprc<tm1Weis> PMID:19299707
- Ptx3: Ptx3<tm1Mant>/Ptx3<tm1Mant> PMID:12432394
- Rag2 (recombination activating gene 2): Rag2<tm1Fwa>/Rag2<tm1Fwa> PMID:17082625
- Rela: Rela<tm2.1Gho>/Rela<tm2.1Gho> PMID:20713516
- Relb: Relb<tm1Brv>/Relb<tm1Brv> PMID:7834753; Relb<Tg(H2-K1/GH1)106Bri>/Relb<Tg(H2-K1/GH1)106Bri> PMID:1443055; Relb<tm1Brv>/Relb<tm1Brv> PMID:10940923
- Rgs3: Rgs3<tm1Ndul>/Rgs3<tm1Ndul> PMID:24077945
- Rnf128: Rnf128<tm1Cdon>/Rnf128<tm1Cdon> PMID:20493730
- Rora: Rora<sg>/Rora<sg> PMID:16973978
- Runx1 (runt related transcription factor 1): Runx1<tm8Spe>/Runx1<tm8Spe> PMID:17290219
- Runx3: Runx3<tm1Yg>/Runx3<tm1Yg> PMID:14765120
- Scara5 (scavenger receptor class A, member 5): Scara5<tm1Ktry>/Scara5<tm1Ktry> PMID:23499552
- Serpinb1a: Serpinb1a<tm1.1Cben>/Serpinb1a<tm1.1Cben> PMID:17664292
- Sftpa1: Sftpa1<tm1Kor>/Sftpa1<tm1Kor> PMID:9126996; Sftpa1<tm1Kor>/Sftpa1<tm1Kor> PMID:12060563
- Sftpd: Sftpd<tm1Jhf>/Sftpd<tm1Jhf> PMID:10801980
- Sh3bp2: Sh3bp2<tm1Bjro>/Sh3bp2<tm1Bjro> PMID:17218256
- Sharpin: Sharpin<cpdm>/Sharpin<cpdm> PMID:8774148
- Siglecf: Siglecf<tm1.2Avrk>/Siglecf<tm1.2Avrk> PMID:17272508
- Sirt1: Sirt1<tm1Mcby>/Sirt1<tm1Mcby> PMID:12482959
- Smad9: Smad9<tm3Jfm>/Smad9<tm3Jfm> PMID:19419974
- Stard7: Stard7<tm1a(EUCOMM)Wtsi>/Stard7<+> PMID:25980009
- Stat1: Stat1<tm1Rds>/Stat1<tm1Rds> PMID:20386712
- Sting1: Sting1<em1Jmin>/Sting1<+> PMID:28951494
- Tank: Tank<tm1Aki>/Tank<tm1Aki> PMID:19668221
- Tcra-J: Tcra-J<tm1Tgi>/Tcra-J<tm1Tgi> PMID:12902459; Tcra-J<tm1Tgi>/Tcra-J<tm1Tgi> PMID:15100325
- Tgfb1: Tgfb1<tm1Doe>/Tgfb1<tm1Doe> PMID:1436033; Tgfb1<tm1Doe>/Tgfb1<tm1Doe> PMID:11342667; Tgfb1<tm1Jmu>/Tgfb1<tm1Jmu> PMID:17353357; 1 more
- Thbs1: Thbs1<tm1Hyn>/Thbs1<tm1Hyn> PMID:9486968
- Timp1: Timp1<tm1Pds>/Timp1<tm1Pds> PMID:15947421
- Tk1: Tk1<tm1Vnd>/Tk1<tm1Vnd> PMID:12559842
- Tlr4: Tlr4<Lps-d>/Tlr4<Lps-d> PMID:15731076
- Tlr5: Tlr5<tm1Flv>/Tlr5<tm1Flv> PMID:16891416
- Tlr7 (toll-like receptor 7): Tlr7<em2Anu>/Tlr7<em2Anu> PMID:35477763; Tlr7<em2Anu>/Y PMID:35477763
- Tmprss2: Tmprss2<tm1(KOMP)Vlcg>/Tmprss2<tm1(KOMP)Vlcg> PMID:24600012
- Tnf: Tnf<tm1Ljo>/Tnf<tm1Ljo> PMID:12496444
- Tnfaip8l2: Tnfaip8l2<tm1Yhcn>/Tnfaip8l2<tm1Yhcn> PMID:18455983
- Tnfrsf1a: Tnfrsf1a<tm1Imx>/Tnfrsf1a<tm1Imx> PMID:12370348
- Tnfrsf1b: Tnfrsf1b<tm1Imx>/Tnfrsf1b<tm1Imx> PMID:12370348
- Tomm5: Tomm5<Gt(OST44663)Lex>/Tomm5<Gt(OST44663)Lex> PMID:22688586
- Traf4: Traf4<tm1Lind>/Traf4<tm1Lind> PMID:10934170; Traf4<tm2Lind>/Traf4<tm2Lind> PMID:10934170
- Trp53: Trp53<tm1.2Awbr>/Trp53<tm1.2Awbr> PMID:21411755
- Uaca: Uaca<tm1Kiy>/Uaca<tm1Kiy> PMID:19637241
- Upk1a: Upk1a<em2Mgef>/Upk1a<em2Mgef> PMID:36042152
- Usp13: Usp13<em1Nmw>/Usp13<em1Nmw> PMID:31204278
- Usp25: Usp25<Gt(RRS805)Byg>/Usp25<Gt(RRS805)Byg> PMID:23042150
- Usp38: Usp38<em1Cya>/Usp38<em1Cya> PMID:35238669
- Vip: Vip<tm1Clw>/Vip<tm1Clw> PMID:17309917
- Wfdc2: Wfdc2<tm1.1Ohbo>/Wfdc2<tm1.1Ohbo> PMID:31562139
- Wipf1: Wipf1<tm1Geha>/Wipf1<tm1Geha> PMID:17086554
- Wwtr1: Wwtr1<tm1Benj>/Wwtr1<tm1Benj> PMID:17636028; Wwtr1<tm1Hku>/Wwtr1<tm1Hku> PMID:19498055; Wwtr1<tm1Benj>/Wwtr1<tm1Benj>
- Zap70: Zap70<m1Saka>/Zap70<m1Saka> PMID:14647385
- Zmynd10: Zmynd10<tm1(KOMP)Wtsi>/Zmynd10<tm1(KOMP)Wtsi> PMID:29601588

Further genes annotated to more specific terms (13):
Bsg, Ccr2, Ccr5, Chd2, Fasl, Hps1, Lyst, Myd88, Nfkbiz, Npas3, Prkdc, Spta1, Trex1
